regulation of organ morphogenesis (GO:2000027)
Caenorhabditis elegans, WormEnrichr library Coexpression Predicted GO Biological Process 2018

Set type: genes predicted for the term from their co-expression with genes already linked to it

Genes (156):
abl-1, aex-3, afd-1, ags-3, ajm-1, alg-1, apa-2, apl-1, asd-2, atg-2, bug-1, C17H11.6, C18B12.4, C24A8.6, cam-1, camt-1, cbp-1, cdh-3, cdh-4, ced-11, ceh-20, ceh-27, ceh-6, cfz-2, chd-3,
cls-3, cnt-2, coh-1, crb-1, cst-1, cst-2, daf-1, daf-19, daf-3, dct-1, ddr-1, dep-1, dgn-1, dlg-1, dpy-22, dpy-23, dpy-27, dsh-1, dys-1, ebax-1, efn-2, egl-19, egl-27, egl-30, egl-44,
elks-1, elt-6, epc-1, epg-7, F14B4.1, F47G4.4, frm-2, frm-3, gap-2, gei-4, gid-2, gldi-4, grdn-1, ham-2, hda-4, hlb-1, hlh-30, hmr-1, hst-3.2, ina-1, ist-1, jac-1, jmjd-3.1, kal-1, kin-20,
klc-2, kpc-1, ksr-1, ldb-1, let-19, let-526, lgl-1, lin-17, lin-39, lin-59, lin-66, lit-1, lrch-1, lrk-1, lrp-2, mab-20, madd-2, magi-1, marc-4, mbk-2, mec-8, mig-10, mig-15, mml-1, myrf-2,
nhr-25, nlg-1, nsy-1, pac-1, peli-1, pha-4, pkn-1, plr-1, plx-2, pqn-80, pros-1, pry-1, ptp-3, ptrn-1, puf-9, rei-2, rgl-1, rgs-1, rpm-1, sax-3, sdc-3, sdn-1, sem-4, shn-1, sli-1,
smp-1, snf-1, snx-27, sor-1, spat-3, spc-1, sup-12, sup-26, sup-37, syd-2, syg-2, ten-1, tlp-1, toca-1, tol-1, ttx-1, uig-1, unc-44, unc-5, unc-51, unc-6, unc-70, unc-73, unc-83, unc-84,
vab-3, vav-1, Y67D8C.9, zag-1, zfp-1, zoo-1
